Disease: Congenital generalized alopecia-hypoplastic kidneys-facial dysmorphism-sensorineural deafness syndrome
Species: Homo sapiens
Database: Orphanet rare diseases and associated genes
Identifier: ORPHA:729781
Parent terms: is a Multiple congenital anomalies/dysmorphic syndrome-intellectual disability; is a Rare syndromic genetic deafness; is a Syndromic renal or urinary tract malformation; is a Genetic alopecia; is a Genetic multiple congenital anomalies/dysmorphic syndrome-intellectual disability

Associated genes (1):
- ZPR1 (ZPR1 zinc finger): disease-causing germline mutation(s) (loss of function), PMID:29851065
